nucleotide biosynthetic process
Candidozyma auris, Gene Ontology annotations

The chemical reactions and pathways resulting in the formation of nucleotides, any nucleoside that is esterified with (ortho)phosphate or an oligophosphate at any hydroxyl group on the glycose moiety; may be mono-, di- or triphosphate; this definition includes cyclic-nucleotides (nucleoside cyclic phosphates).

Identifier: GO:0009165
Synonyms: nucleotide anabolism; nucleotide biosynthesis; nucleotide formation; nucleotide synthesis
Parent terms: is a nucleotide metabolic process; is a nucleoside phosphate biosynthetic process
Child terms with annotated genes: purine nucleotide biosynthetic process (49); pyrimidine nucleotide biosynthetic process (16); cyclic nucleotide biosynthetic process (2); ribonucleotide biosynthetic process (37); 2'-deoxyribonucleotide biosynthetic process (5); pyridine nucleotide biosynthetic process (11); nucleotide salvage (2)
Aspect: biological process
Evidence codes: IEA electronic annotation

Genes annotated directly: acts upstream of or within, IEA (9):
- B9J08_000012
- B9J08_001298
- B9J08_001772
- B9J08_004197
- CJI97_000019
- CJI97_000874
- CJI97_001307
- CJI97_002433
- CJI97_004261

Further genes annotated to more specific terms (63):
B9J08_001606 CJI97_002511 CJI97_004018 CJI97_000827 CJI97_000027 CJI97_001356 B9J08_004225 CJI97_001708 CJI97_000834 CJI97_002316 CJI97_004704 CJI97_002911 B9J08_001602 CJI97_003210 B9J08_003309 CJI97_000801 B9J08_002039 B9J08_000800 B9J08_000026 CJI97_003218 CJI97_005403 CJI97_003821 B9J08_000273 CJI97_005432 CJI97_002182
CJI97_004351 B9J08_004289 CJI97_004912 CYR1 CJI97_002160 CJI97_000818 CJI97_002826 CJI97_001368 B9J08_004965 CJI97_003739 B9J08_003951 CJI97_004329 CJI97_003938 CJI97_003582 B9J08_002742 CJI97_000080 B9J08_003508 B9J08_001991 B9J08_003664 B9J08_000075 CJI97_004071 B9J08_004393 B9J08_001975 CJI97_003384 CJI97_004456
CJI97_003065 CJI97_005101 B9J08_004601 CJI97_002796 B9J08_000816 CJI97_004290 B9J08_003860 B9J08_002020 CJI97_000274 CJI97_001704 CJI97_005609 B9J08_002994 B9J08_001850
